Organism: Homo sapiens
Source: Enrichr library Orphanet Augmented 2021
Set type: genes associated with a disease
Resource: http://www.orphadata.org/

Genes (104):
- A1CF (APOBEC1 complementation factor)
- ABCC13 (ATP binding cassette subfamily C member 13 (pseudogene))
- ABCC6 (ATP binding cassette subfamily C member 6)
- ABO (ABO, alpha 1-3-N-acetylgalactosaminyltransferase and alpha 1-3-galactosyltransferase)
- AC073065
- ACOT11 (acyl-CoA thioesterase 11)
- ACSM2A (acyl-CoA synthetase medium chain family member 2A)
- AKR7L (aldo-keto reductase family 7 like (gene/pseudogene))
- ALPI (alkaline phosphatase, intestinal)
- ANKS4B (ankyrin repeat and sterile alpha motif domain containing 4B)
- ANXA13 (annexin A13)
- APOBEC1 (apolipoprotein B mRNA editing enzyme catalytic subunit 1)
- ATP10B (ATPase phospholipid transporting 10B (putative))
- BCL2L14 (BCL2 like 14)
- BCL2L15 (BCL2 like 15)
- BSND (barttin CLCNK type accessory subunit beta)
- C3orf85 (chromosome 3 open reading frame 85)
- C4orf36 (chromosome 4 open reading frame 36)
- CA5A (carbonic anhydrase 5A)
- CASP16P (caspase 16, pseudogene)
- CCDC125 (coiled-coil domain containing 125)
- CDH17 (cadherin 17)
- CEACAM18 (CEA cell adhesion molecule 18)
- CEACAM22P (CEA cell adhesion molecule 22, pseudogene)
- CHST5 (carbohydrate sulfotransferase 5)
- CYP2B6 (cytochrome P450 family 2 subfamily B member 6)
- CYP3A5 (cytochrome P450 family 3 subfamily A member 5)
- DNASE1 (deoxyribonuclease 1)
- ERN2 (endoplasmic reticulum to nucleus signaling 2)
- F2RL3 (F2R like thrombin or trypsin receptor 3)
- FABP2 (fatty acid binding protein 2)
- FRK (fyn related Src family tyrosine kinase)
- FRMD1 (FERM domain containing 1)
- FUT6 (fucosyltransferase 6)
- G6PC1 (glucose-6-phosphatase catalytic subunit 1)
- GCNT3 (glucosaminyl (N-acetyl) transferase 3, mucin type)
- GDPGP1 (GDP-D-glucose phosphorylase 1)
- GP2 (glycoprotein 2)
- HHLA2 (HHLA2 member of B7 family)
- HNF1A (HNF1 homeobox A)
- HNF4A (hepatocyte nuclear factor 4 alpha)
- HNRNPA1P54 (heterogeneous nuclear ribonucleoprotein A1 pseudogene 54)
- HSD17B2 (hydroxysteroid 17-beta dehydrogenase 2)
- HYKK (hydroxylysine kinase)
- IYD (iodotyrosine deiodinase)
- KCNH6 (potassium voltage-gated channel subfamily H member 6)
- KLHL33 (kelch like family member 33)
- LRRC19 (leucine rich repeat containing 19)
- MIA2 (MIA SH3 domain ER export factor 2)
- MOGAT3 (monoacylglycerol O-acyltransferase 3)
- MPV17L (MPV17 mitochondrial inner membrane protein like)
- MROH7 (maestro heat like repeat family member 7)
- MS4A10 (membrane spanning 4-domains A10)
- MUC17 (mucin 17, cell surface associated)
- NCMAP (non-compact myelin associated protein)
- NHERF4 (NHERF family PDZ scaffold protein 4)
- NUGGC (nuclear GTPase, germinal center associated)
- PBLD (phenazine biosynthesis like protein domain containing)
- PCDHB1 (protocadherin beta 1)
- PDE4C (phosphodiesterase 4C)
- PIGR (polymeric immunoglobulin receptor)
- RNF186 (ring finger protein 186)
- SAG (S-antigen visual arrestin)
- SCIN (scinderin)
- SI (sucrase-isomaltase)
- SLC10A2 (solute carrier family 10 member 2)
- SLC13A1 (solute carrier family 13 member 1)
- SLC13A2 (solute carrier family 13 member 2)
- SLC14A2 (solute carrier family 14 member 2)
- SLC15A1 (solute carrier family 15 member 1)
- SLC17A4 (solute carrier family 17 member 4)
- SLC22A11 (solute carrier family 22 member 11)
- SLC22A2 (solute carrier family 22 member 2)
- SLC25A34 (solute carrier family 25 member 34)
- SLC25A45 (solute carrier family 25 member 45)
- SLC28A2 (solute carrier family 28 member 2)
- SLC36A2 (solute carrier family 36 member 2)
- SLC3A1 (solute carrier family 3 member 1)
- SLC52A1 (solute carrier family 52 member 1)
- SLC5A12 (solute carrier family 5 member 12)
- SLC6A18 (solute carrier family 6 member 18)
- SLC6A19 (solute carrier family 6 member 19)
- SLC6A20 (solute carrier family 6 member 20)
- SLC7A9 (solute carrier family 7 member 9)
- SLC9A4 (solute carrier family 9 member A4)
- SMIM31 (small integral membrane protein 31)
- SULT1B1 (sulfotransferase family 1B member 1)
- SULT1C2 (sulfotransferase family 1C member 2)
- TCF23 (transcription factor 23)
- TINAG (tubulointerstitial nephritis antigen)
- TM4SF20 (transmembrane 4 L six family member 20)
- TMEM213 (transmembrane protein 213)
- TMEM236 (transmembrane protein 236)
- TMIGD1 (transmembrane and immunoglobulin domain containing 1)
- TMPRSS4 (transmembrane serine protease 4)
- TPH1 (tryptophan hydroxylase 1)
- TRIM72 (tripartite motif containing 72)
- TRPM6 (transient receptor potential cation channel subfamily M member 6)
- UGT1A1 (UDP glucuronosyltransferase family 1 member A1)
- UMOD (uromodulin)
- VIL1 (villin 1)
- VWA5B1 (von Willebrand factor A domain containing 5B1)
- YWHAQP5 (YWHAQ pseudogene 5)
- ZG16 (zymogen granule protein 16)

Gene list: Iminoglycinuria ORPHA:42062
